Transcription factor: Batf (basic leucine zipper transcription factor, ATF-like)
Species: Mus musculus
Database: TransmiR v3, ChIP-seq

Level 1: binding at a predicted promoter (236):
mmu-mir-7653, mmu-mir-6988, mmu-mir-1970b, mmu-mir-466c-3, mmu-mir-6948, mmu-mir-760, mmu-mir-7227, mmu-mir-5625, mmu-mir-7220, mmu-mir-1942, mmu-mir-7654, mmu-mir-466d, mmu-mir-12192, mmu-mir-669a-10, mmu-mir-15a, mmu-mir-449b, mmu-mir-7023, mmu-mir-669k, mmu-mir-12205, mmu-mir-7094-1, mmu-mir-467b, mmu-mir-669a-11, mmu-mir-467a-6, mmu-mir-7216, mmu-mir-466p,
mmu-mir-7667, mmu-mir-467c, mmu-mir-466l, mmu-mir-297a-4, mmu-mir-5136, mmu-mir-3547, mmu-mir-12180, mmu-mir-6399, mmu-mir-5103, mmu-mir-7022, mmu-mir-5131, mmu-mir-8105, mmu-mir-5617, mmu-mir-466b-1, mmu-mir-7655, mmu-mir-297a-3, mmu-mir-6387, mmu-mir-497b, mmu-mir-7233, mmu-mir-7041, mmu-mir-297c, mmu-mir-669o, mmu-mir-6974, mmu-mir-9-2, mmu-mir-6982,
mmu-mir-7672, mmu-mir-3108, mmu-mir-6957, mmu-mir-6391, mmu-mir-6361, mmu-mir-680-1, mmu-mir-6398, mmu-mir-151, mmu-mir-669j, mmu-mir-706, mmu-mir-5130, mmu-mir-297a-2, mmu-mir-16-1, mmu-mir-1191b, mmu-mir-669h, mmu-mir-1941, mmu-mir-504, mmu-mir-350, mmu-mir-466b-8, mmu-mir-6976, mmu-mir-1231, mmu-mir-8113, mmu-mir-8096, mmu-mir-669a-12, mmu-mir-466f-2,
mmu-mir-1306, mmu-mir-26b, mmu-mir-12185, mmu-mir-1190, mmu-mir-669a-3, mmu-mir-467a-2, mmu-mir-7032, mmu-mir-27b, mmu-mir-6546, mmu-mir-7011, mmu-mir-10b, mmu-mir-3057, mmu-mir-669m-1, mmu-mir-1907, mmu-mir-30d, mmu-mir-466b-3, mmu-mir-7030, mmu-mir-466m, mmu-mir-3473e, mmu-mir-669a-2, mmu-mir-466c-2, mmu-mir-24-1, mmu-mir-3960, mmu-mir-150, mmu-mir-718,
mmu-mir-3083b, mmu-mir-22, mmu-mir-12198, mmu-mir-1970c, mmu-mir-3081, mmu-mir-12201, mmu-mir-199a-2, mmu-mir-6409, mmu-mir-3970, mmu-mir-297b, mmu-mir-142b, mmu-mir-1668, mmu-mir-7676-2, mmu-mir-1955, mmu-mir-669d, mmu-mir-129-2, mmu-mir-664, mmu-mir-12183, mmu-mir-129-1, mmu-mir-7031, mmu-mir-3086, mmu-mir-103-1, mmu-mir-6996, mmu-mir-6236, mmu-let-7a-2,
mmu-mir-466a, mmu-mir-1962, mmu-mir-449a, mmu-mir-1938, mmu-mir-6927, mmu-mir-669e, mmu-mir-100, mmu-mir-669m-2, mmu-mir-467a-8, mmu-mir-6928, mmu-mir-467a-3, mmu-mir-7074, mmu-mir-3965, mmu-mir-5110, mmu-mir-23b, mmu-mir-669d-2, mmu-mir-12196, mmu-mir-7673, mmu-mir-466b-6, mmu-mir-1945, mmu-mir-7212, mmu-mir-466b-4, mmu-mir-466f-1, mmu-mir-101c, mmu-mir-8095,
mmu-mir-101b, mmu-mir-12191, mmu-mir-467a-9, mmu-mir-466h, mmu-mir-6919, mmu-mir-466g, mmu-mir-466f-3, mmu-mir-7213, mmu-mir-101a, mmu-mir-28a, mmu-mir-669p-1, mmu-mir-467a-4, mmu-mir-3473d, mmu-mir-6961, mmu-mir-326, mmu-mir-12182, mmu-mir-669f, mmu-mir-467a-10, mmu-mir-7059, mmu-mir-669a-7, mmu-mir-7086, mmu-mir-669a-6, mmu-let-7k, mmu-mir-7678, mmu-mir-7656,
mmu-mir-7001, mmu-mir-467a-7, mmu-mir-467a-1, mmu-mir-8100, mmu-mir-466o, mmu-mir-466c-1, mmu-mir-466b-7, mmu-mir-7081, mmu-mir-1927, mmu-mir-449c, mmu-mir-467e, mmu-mir-2861, mmu-mir-669a-5, mmu-mir-669a-8, mmu-mir-6386, mmu-mir-3618, mmu-mir-7087, mmu-mir-6376, mmu-mir-5129, mmu-mir-8120, mmu-mir-669g, mmu-mir-6977, mmu-mir-8119, mmu-mir-103-2, mmu-mir-670,
mmu-mir-669p-2, mmu-mir-467a-5, mmu-mir-466n, mmu-mir-669i, mmu-mir-1249, mmu-mir-669a-9, mmu-mir-219a-2, mmu-mir-3060, mmu-mir-331, mmu-mir-12204, mmu-mir-669l, mmu-mir-5113, mmu-mir-146a, mmu-mir-7116, mmu-mir-1291, mmu-mir-138-2, mmu-mir-214, mmu-mir-7235, mmu-mir-5132, mmu-mir-196a-2, mmu-mir-466b-2, mmu-mir-669a-1, mmu-mir-7681, mmu-mir-669a-4, mmu-mir-467d,
mmu-mir-6973a, mmu-mir-466e, mmu-mir-1271, mmu-mir-669b, mmu-mir-125b-1, mmu-mir-669c, mmu-mir-6994, mmu-mir-7666, mmu-mir-466b-5, mmu-mir-6374, mmu-mir-219a-1

Level 2: binding at a promoter supported by high-throughput data (65):
- mmu-mir-1930
- mmu-mir-6967-1
- mmu-mir-7068
- mmu-mir-29b-2
- mmu-mir-7674
- mmu-mir-877
- mmu-mir-8108
- mmu-mir-7670
- mmu-mir-29c
- mmu-mir-6992
- mmu-mir-6979
- mmu-mir-21a
- mmu-mir-7079
- mmu-mir-5616
- mmu-mir-29a
- mmu-mir-7039
- mmu-mir-6541
- mmu-mir-7024
- mmu-mir-5125
- mmu-mir-698
- mmu-mir-6241
- mmu-mir-5122
- mmu-mir-8090
- mmu-mir-7009
- mmu-mir-6537
- mmu-mir-7050
- mmu-mir-3064
- mmu-mir-130b
- mmu-mir-1948
- mmu-mir-186
- mmu-let-7g
- mmu-mir-1956
- mmu-mir-7028
- mmu-mir-1929
- mmu-mir-874
- mmu-mir-301b
- mmu-mir-8098
- mmu-mir-155
- mmu-mir-6905
- mmu-mir-7064
- mmu-mir-7683
- mmu-mir-7675
- mmu-mir-29b-1
- mmu-mir-342
- mmu-mir-704
- mmu-mir-6371
- mmu-mir-8118
- mmu-mir-6907
- mmu-mir-6951
- mmu-mir-5619
- mmu-mir-7058
- mmu-mir-3084-1
- mmu-mir-7026
- mmu-mir-8112
- mmu-mir-5123
- mmu-mir-5624
- mmu-mir-6920
- mmu-mir-491
- mmu-mir-7219
- mmu-mir-7017
- mmu-mir-3084-2
- mmu-mir-6967-2
- mmu-mir-7048
- mmu-mir-1943
- mmu-mir-1983
